azole transmembrane transporter activity
Homo sapiens, Gene Ontology annotations

Enables the directed movement of azoles, heterocyclic compound found in many biologically important substances, from one side of a membrane to the other.

Identifier: GO:1901474
Parent terms: is a transmembrane transporter activity
Child terms with annotated genes: L-histidine transmembrane transporter activity (5); thiamine transmembrane transporter activity (7); azole:proton antiporter activity (1)
Aspect: molecular function
Evidence codes: IDA direct assay; ISS sequence or structural similarity

Genes annotated directly (2):
- SLC28A1 (solute carrier family 28 member 1): enables, IDA (has target start location external side of plasma membrane; has target end location cytoplasmic side of plasma membrane; has input Mizoribine) PMID:22813716
- SLC28A2 (solute carrier family 28 member 2): enables, ISS (has target start location external side of plasma membrane; has target end location cytoplasmic side of plasma membrane; has input Mizoribine)

Further genes annotated to more specific terms (12):
SLC15A4, SLC19A2, SLC19A3, SLC22A1, SLC22A2, SLC25A19, SLC38A3, SLC38A5, SLC44A4, SLC47A1, SLC66A1, SLC7A1
